Organism: Homo sapiens
Source: Enrichr library DSigDB
Set type: genes related to a drug: targets, kinase assay hits, perturbation signatures and literature links
Resource: http://tanlab.ucdenver.edu/DSigDB/DSigDBv1.0/

Genes (14):
AHR, BRCA1, CYP1A1, CYP1A2, CYP2B6, CYP2C9, CYP3A4, ESR1, FKBP1A, INS, MPO, SMN1, SMN2, UTRN

Gene set: thiabendazole CTD 00006863
